GNF-PF-3641
Homo sapiens, DGIdb

Targets (8):
- ATXN2 (ataxin 2): DTC
- BAZ2B (bromodomain adjacent to zinc finger domain 2B): DTC
- EHMT2 (euchromatic histone lysine methyltransferase 2): DTC
- HSP90AA1 (heat shock protein 90 alpha family class A member 1): DTC
- KDM4A (lysine demethylase 4A): DTC
- PLK1 (polo like kinase 1): DTC
- SMAD3 (SMAD family member 3): DTC
- TARDBP (TAR DNA binding protein): DTC
